# positive regulation of photoreceptor cell differentiation (GO:0046534)

Organism: Drosophila melanogaster
Source: FlyEnrichr library GO Biological Process 2018
Set type: genes annotated to a Gene Ontology biological process

Genes (10):
alph aop drk Mcm10 Nf-YB Raf Ras85D RasGAP1 rl sev
